Organism: Pseudomonas aeruginosa PAO1
Source: Gene Ontology annotations
Aspect: biological process
Evidence codes: IDA direct assay

Genes annotated directly (1):
- PA5134 (carboxyl-terminal protease): involved in, IDA PMID:24928312

Further genes annotated to more specific terms (38):
ponA, pvdL, murA, PA2963, PA3047, dacC, ddlA, PA2854, mraY, murC, PA3985, wbpL, PA0378, glmU, murB, mpl, mrcB, PA4562, murE, murI, glmM, murD, murF, ddlB, PA3756,
ftsW, PA2536, pbpA, PA4423, murG, uppS, rodA, PA0732, PA0788, pbpC, PA3460, ftsI, alr

GO term: cell wall biogenesis
A cellular process that results in the biosynthesis of constituent macromolecules, assembly, and arrangement of constituent parts of a cell wall. Includes biosynthesis of constituent macromolecules, such as proteins and polysaccharides, and those macromolecular modifications that are involved in synthesis or assembly of the cellular component. A cell wall is the rigid or semi-rigid envelope lying outside the cell membrane of plant, fungal and most prokaryotic cells, maintaining their shape and protecting them from osmotic lysis.
Identifier: GO:0042546
Parent terms: is a cellular component biogenesis; is a cell wall organization or biogenesis
Child terms with annotated genes: peptidoglycan-based cell wall biogenesis (37); cell wall macromolecule biosynthetic process (35)
